Organism: Homo sapiens
Source: CellMarker 2.0
Tissue: Ovary
Condition: normal

Marker genes (4):
- KLRC1 (killer cell lectin like receptor C1): experiment (PMID 34238352)
- KLRC3 (killer cell lectin like receptor C3): experiment (PMID 34238352)
- NCAM1 (neural cell adhesion molecule 1): reported as NCAM; experiment (PMID 34238352)
- NCR1 (natural cytotoxicity triggering receptor 1): experiment (PMID 34238352)

Cell type: Natural killer cell, Ovary
Cell Ontology: CL:0000623
Papers: High-grade serous tubo-ovarian cancer refined with single-cell RNA sequencing: specific cell subtypes influence survival and determine molecular subtype classification. Genome medicine 2021 (PMID 34238352)
